Gene set: Gluconolactone
Species: Homo sapiens
Database: Harmonizome dataset HMDB Metabolites of Enzymes
Link: http://www.hmdb.ca/metabolites/HMDB00150
Set type: metabolite
Association: protein-metabolite associations by manual literature curation
Measurement: association by literature curation

Genes (7):
- RGN (regucalcin)
- H6PD (hexose-6-phosphate dehydrogenase/glucose 1-dehydrogenase)
- PYGL (glycogen phosphorylase L)
- PGLS (6-phosphogluconolactonase)
- PYGB (glycogen phosphorylase B)
- G6PD (glucose-6-phosphate dehydrogenase)
- PYGM (glycogen phosphorylase, muscle associated)
